PRRX1 (paired related homeobox 1)
Homo sapiens, ChEA3 tissue library, pancreas

Content: genes co-expressed with the factor in samples of this tissue

Co-expressed genes (300):
PALM2AKAP2 CD93 PDGFRB MAPKAPK2 ADORA2BP1 KDR EDNRB IL1R1 DPT MSC INHBA EDNRA VSTM4 SNX9 ALKAL2 TIMP3 C7 EPAS1 ATXN1L PHC2 LHFPL2 LIMS4 IL11 CALCRL UNC5B
PCDHB7 SH3GLB1 CHSY1 ACVR1 GNG12 MEDAG SPHK1 ESM1 ADGRL4 COL15A1 ENPEP RNF19B PAMR1 RP11-872D17.8 JAK1 SUSD6 CTSL COL6A3 RHOQ SUPT20HL2 PPP2CB CCDC47 UBE2J1 SRXN1 FMOD
TATDN2 CTDSP2 TCF4 GFPT2 RRAGC FGF2 PI15 HEYL KLF11 ABHD2 SOCS5 SEC63 FAM180A MYO1D GPR4 ZNF664 PCDH12 PAG1 PECAM1 KLF13 THBS2 PCDHB4 LRIG1 PMP22 HSD11B1
WASL SHISAL1 NFIL3 CYB561D1 PLPP3 TBX2 BCL2L2 PRDM4 ZFAND5 PDE4B CSGALNACT2 SSH1 P4HA3 SUPT20HL1 TMEM167B SH2B3 IDS CD59 UBL3 DACT1 FOXO1 IL6ST DYNLL2 BEND7 MFSD6
NUS1 ARL8B IFNGR1 TFPI2 SMIM3 CRTC3 GLIS3 ENG MACO1 KLF9 CTSO BMI1 RAI2 SCAMP5 TGFB3 TGOLN2 SRPRA NR3C1 RNF103 NR1D2 SETD7 ADGRF5 KCNE4 RAB11FIP5 PITPNA
APLN SCARB2 PCDHB10 RAB27A ARHGEF37 HMGN1P13 SYT11 RP11-673E1.3 BPNT2 MEF2A KIAA0408 SLC6A6 C11orf96 THBS4 RAPH1 TEF CORO2B RNF6 TSHZ3 FHL5 SMPD1 TPRG1L PTPN9 PEX5 TSHZ1
SPIN1 RAB14 SPSB1 WNT5A BCL2L11 EDIL3 IP6K1 CPA3 NCKAP1 SNRK SNX18 ADAMTS12 ZNF853 SLC23A2 MRAS DENND6A PGRMC2 LAMA2 RAB5A ATP6V1B2 GOLPH3 TMEM127 GNAS MROH9 LAMC3
COL5A3 CRISPLD2 TP53INP2 JAZF1 PLVAP KCTD10 ATP6V0A1 ADAMTS2 SLC7A11 STC1 DPP8 MAGEE1 PNMA1 ZMYND11 MRFAP1 LAMP2 CREG1 HGF CTD-3162L10.5 PCDHGA2 SOWAHA LUZP4 FEM1B AC073621.2 CTC-559E9.9
ANKH TRAM1 FGFR1 GABARAPL1 RTL6 PRSS44P SMAD7 MORF4L1 C1S UBAP1 GCG PLPPR2 FNIP2 USP7 AC008268.2 LMO2 STAT3 CLEC14A PTGS2 TCAF2P1 SLC10A6 FOXJ3 CACNG5 ITM2B XYLT1
TBC1D15 WDR82 ZBTB4 RCAN2 IL24 RAB39B GPAT4 RP3-403A15.5 GPRIN1 HNRNPH2 WDR37 SAP30L SEC24D SLC5A1 AMIGO1 SLC9B2 SZRD1 RGL1 CDC50A COL6A2 VPS26B PITPNC1 PI4KB ZNF521 SFRP2
TBX3 ETS1 TUNAR ATP1B1 CCL7 FHIP2A DCLK2 PDE1A RETREG2 TPBGL MAP3K2 OGN SPRYD3 WBP11 USP38 GEM TEX261 FOXJ2 HOXD8 ARHGAP44 RNF185 ANKRD18EP MRGPRE API5 CDC50B
RPS28P7 TNFAIP6 OLFM1 IL13RA2 PCDHB3 ATF4 DIP2C RRAGA CERK ZMIZ1 EGLN1 KIF3B PCDHB15 KLF10 CFAP97 CPEB2 COL4A1 LRFN5 DAP PPTC7 NEFH CYP7B1 MYO1B ACBD3 GNA13
